Gene list: GOBP_REGULATION_OF_SYSTEMIC_ARTERIAL_BLOOD_PRESSURE_BY_CIRCULATORY_RENIN_ANGIOTENSIN
Species: Mus musculus
Database: MSigDB 2026.2.Mm, GO biological process
Description: regulation of systemic arterial blood pressure by circulatory renin-angiotensin
Exact source: GO:0001991

Members (29):
Ace, Ace2, Ace3, Agt, Agtr1a, Agtr1b, Agtr2, Anpep, Atp6ap2, Comt, Cpa3, Cyp11b2, Ednrb, Enpep, F2r, F2rl1, Gja5, Kcnn4, Lvrn, Mcpt4, Mme, Ndst2, Or51e2, Pde1c, Piezo2,
Prcp, Prep, Ren1, Sucnr1
